RP11-265N6.1
Homo sapiens, miEAA, NPInter mature

microRNAs (24):
hsa-miR-106a-3p, hsa-miR-106b-3p, hsa-miR-130a-3p, hsa-miR-130b-3p, hsa-miR-149-3p, hsa-miR-19b-1-5p, hsa-miR-20b-3p, hsa-miR-216a-3p, hsa-miR-217-5p, hsa-miR-27b-3p, hsa-miR-301a-3p, hsa-miR-301b-3p, hsa-miR-3064-3p, hsa-miR-3666, hsa-miR-3681-3p, hsa-miR-373-3p, hsa-miR-378h, hsa-miR-4295, hsa-miR-454-3p, hsa-miR-493-5p, hsa-miR-582-3p, hsa-miR-6504-3p, hsa-miR-652-3p, hsa-miR-93-3p
